Organism: Rattus norvegicus
Source: Rat Genome Database disease ontology annotations
Evidence codes: ISO sequence orthology

Genes annotated directly (1):
- Mcm5 (minichromosome maintenance complex component 5): ISO from OMIM; ISO from ClinVar PMID:25741868

Disease: Meier-Gorlin syndrome 8
A Meier-Gorlin syndrome that has material basis in compound heterozygous mutation in the MCM5 gene on chromosome 22q12.
Identifier: DOID:0080255
Synonyms: MCM5-RELATED CONDITION; MGORS8
Parent terms: is a autosomal recessive disease; is a Meier-Gorlin syndrome
